# Huntingtin Gene Mutation in Striatal Neuron

Organism: Homo sapiens
Source: Enrichr library Elsevier Pathway Collection
Set type: genes taking part in a curated pathway
Resource: http://www.transgene.ru/disease-pathways/

Genes (35):
- BAX (BCL2 associated X, apoptosis regulator)
- BBC3 (BCL2 binding component 3)
- BDNF (brain derived neurotrophic factor)
- BECN1 (beclin 1)
- CASP3 (caspase 3)
- CASP8 (caspase 8)
- CREB1 (cAMP responsive element binding protein 1)
- DRD1 (dopamine receptor D1)
- DRD2 (dopamine receptor D2)
- GRIN2B (glutamate ionotropic receptor NMDA type subunit 2B)
- HDAC1 (histone deacetylase 1)
- HDAC2 (histone deacetylase 2)
- HDAC3 (histone deacetylase 3)
- HDAC6 (histone deacetylase 6)
- HTT (huntingtin)
- IFT57 (intraflagellar transport 57)
- KAT2B (lysine acetyltransferase 2B)
- MECP2 (methyl-CpG binding protein 2)
- NCOR1 (nuclear receptor corepressor 1)
- NTRK2 (neurotrophic receptor tyrosine kinase 2)
- PENK (proenkephalin)
- PRPF40A (pre-mRNA processing factor 40A)
- PRPF40B (pre-mRNA processing factor 40B)
- REST (RE1 silencing transcription factor)
- SIN3A (SIN3 transcription regulator family member A)
- SLC1A2 (solute carrier family 1 member 2)
- SLC1A3 (solute carrier family 1 member 3)
- SMARCE1 (SWI/SNF related BAF chromatin remodeling complex subunit E1)
- SP1 (Sp1 transcription factor)
- SQSTM1 (sequestosome 1)
- TAF4 (TATA-box binding protein associated factor 4)
- TBP (TATA-box binding protein)
- TCERG1 (transcription elongation regulator 1)
- TGM2 (transglutaminase 2)
- TP53 (tumor protein p53)
